Cell type: Notochord cell, Endoderm
Species: Mus musculus
Database: CellMarker 2.0
Papers: Single-cell patterning and axis characterization in the murine and human definitive endoderm. Cell research 2020 (PMID 33106598)
Tissue: Endoderm
Condition: normal

Marker genes (2):
- Lmx1a (LIM homeobox transcription factor 1 alpha): experiment (PMID 33106598)
- Nog (noggin): experiment (PMID 33106598)
